Organism: Rattus norvegicus
Source: Gene Ontology annotations
Aspect: biological process
Evidence codes: ISO sequence orthology

Genes annotated directly (2):
- Rap1gds1 (Rap1 GTPase-GDP dissociation stimulator 1): acts upstream of or within, ISO
- Slc12a2 (solute carrier family 12 member 2): acts upstream of or within, ISO

Further genes annotated to more specific terms (12):
Mir19b2, Mir146a, Idh2, Mir19b1, Tlr2, Ifnb1, Bsg, Mir19a, Tlr4, Ptger4, Cd200, Mir199a2

GO term: regulation of matrix metallopeptidase secretion
Any process that modulates the frequency, rate or extent of matrix metallopeptidase secretion.
Identifier: GO:1904464
Synonyms: regulation of MMP secretion
Parent terms: is a regulation of protein secretion
Regulates: regulates matrix metallopeptidase secretion
Child terms with annotated genes: negative regulation of matrix metallopeptidase secretion (8); positive regulation of matrix metallopeptidase secretion (4)
